Set: PMC10134827-jvi.00247-23-s0001.xlsx-diff Sig Up Case 1 Control 1-Name
Species: Homo sapiens
Database: Enrichr library Rummagene signatures
Study: PMC10134827
Set type: gene sets mined from supplementary tables of open-access papers
Resource: https://rummagene.com/

Labelled up (17):
TNFRSF4 TBX6 PLPP2 FOLR2 GPR162 PADI4 TERB2 HCFC1R1 DEFB1 TSKS MFAP2 EGFL8 GBX1 IER5L RARB ETV2 FOLR3
